GO term: histone isonicotinyllysine deisonicotinylase activity
Species: Bos taurus
Database: Gene Ontology annotations
Description: Catalysis of the reaction: N(6)-isonicotinyl-L-lysyl-[protein] + H2O = isonicotinate + L-lysyl-[protein].
Identifier: GO:0140229
Parent terms: is a histone modifying activity
Aspect: molecular function
Evidence codes: IEA electronic annotation

Genes annotated directly (1):
- HDAC3 (histone deacetylase 3): enables, IEA
